GO term: keratin filament binding
Species: Macaca mulatta
Database: Gene Ontology annotations
Description: Binding to a keratin filament, an intermediate filament composed of acidic and basic keratins (types I and II), typically expressed in epithelial cells.
Identifier: GO:1990254
Parent terms: is a intermediate filament binding
Aspect: molecular function
Evidence codes: IBA biological aspect of ancestor; IEA electronic annotation

Genes annotated directly (4):
- KRT74 (keratin 74): enables, IEA
- SACK1H (scaffolding CK1 anchoring protein H): enables, IBA; IEA
- SIRT1 (sirtuin 1): enables, IEA
- VIM (vimentin): enables, IEA
